# pseudocleavage exaggerated early emb WBPhenotype:0001169

Organism: Caenorhabditis elegans
Source: WormEnrichr library RNAi Phenotypes WormBase 2018
Set type: genes associated with a phenotype

Genes (13):
taf-5, rga-4, hmp-2, air-1, syf-1, tbg-1, rga-3, cogc-6, cdc-25.1, ify-1, mbk-2, K06A5.2, mel-28
